Organism: Homo sapiens
Source: Enrichr library Rummagene signatures
Set type: gene sets mined from supplementary tables of open-access papers
Resource: https://rummagene.com/

Labelled down (329):
ABCA6, ABCA9, ABCG1, ACHE, ACKR4, ACSL5, ACTN2, ADAR, ADRB2, ANGPTL1, ANGPTL4, AOC2, AP3B2, APLN, APOL1, APOL2, APOLD1, ARC, BATF2, BOC, BST2, C3, CACNA1G, CAMK1G, CASP1,
CCDC17, CCDC194, CCL5, CD274, CD34, CD40, CDC14A, CDCP1, CDK18, CDT1, CDX1, CH25H, CHRNB2, CMKLR1, CMPK2, CPM, CPXM1, CRACR2B, CRLF1, CSRNP1, CTSS, CXCL1, CXCL10, CXCL11, CXCL2,
CXCL3, CXCL5, CXCL6, CYREN, DDX60, DGKG, DHX58, DKK1, DPYSL4, DTX3L, DTX4, DUSP2, DUSP4, DUSP6, DYNLT4, E2F7, EFNB2, EGLN3, EGR1, EGR2, EGR3, EHD3, EIF2AK2, EMCN, ENC1,
EPOP, EPSTI1, EREG, ESM1, ESPL1, ETV1, ETV4, ETV5, F3, FAM222A, FAM43A, FBXO41, FGF11, FJX1, FLVCR2, FOSL1, G0S2, GAS7, GBP1, GBP2, GBP3, GBP5, GCH1, GCSAM, GMPR,
GRIP2, HAP1, HBEGF, HCAR1, HEATR9, HELZ2, HERC6, HLA-DOB, HMGA2, HS3ST3B1, IER2, IFI27, IFI27L1, IFI27L2, IFI35, IFI44, IFI44L, IFIH1, IFIT1, IFIT1B, IFIT2, IFIT3, IFITM1, IFITM2, IFITM3,
IFNB1, IL23A, IL6, IL7R, INSYN2B, IRF5, IRF7, IRF9, ISG15, ITGB4, KBTBD8, KCNN4, KCNQ5, KIAA1755, KRTAP1-1, KRTAP1-3, KRTAP1-4, KRTAP1-5, KYNU, LAG3, LAP3, LGALS3BP, LGALS9, LGALS9B, LGALS9C,
LIF, LMO2, LRATD1, LRRC3, LRRN3, LSMEM1, LY6E, MAFB, MAFF, MAPK8IP2, MARCHF3, MARCHF4, MARCKSL1, MDK, MEDAG, MFSD12, MFSD2A, MIDN, MLKL, MLPH, MNDA, MT1X, MT2A, MX1, MX2,
MYD88, NEB, NEFM, NFKBIZ, NGFR, NKX3-1, NLRC5, NMI, NNAT, NOD2, NPTX1, NR4A1, NR4A2, NT5E, OAS1, OAS2, OAS3, OASL, PARP10, PARP12, PARP14, PARP9, PATL2, PCDH10, PCDH19,
PDK4, PGF, PHLDA1, PI16, PIK3AP1, PIK3R3, PLA2G4A, PLAUR, PLEKHA4, PLSCR1, PMAIP1, PML, PNPT1, PODXL, PPAN, PPAN-P2RY11, PPFIA4, PPM1K, PPP4R4, PRKD2, PRR7, PSMB9, PTGS2, PTN, PTX3,
PYHIN1, RAB20, RAB26, RAET1E, RAET1G, RAET1L, RAP1GAP2, RASD1, REC8, RET, RGS2, RGS4, RHBDF2, RHEBL1, RIGI, RIN1, RMI2, RND1, RNF122, RNF213, RSAD2, RTL5, RTP4, S1PR3, SALL4,
SAMD9L, SAMHD1, SCN3A, SECTM1, SEMA3A, SERTAD1, SH3BP1, SHFL, SLC10A1, SLC12A7, SLC15A3, SLC16A6, SLC1A3, SLC25A28, SLC2A5, SLC38A5, SLC6A15, SLC7A14, SLCO5A1, SMIM33, SMOX, SMPD3, SMTNL1, SOCS1, SOX11,
SOX9, SP100, SP110, SPAG4, SPRY2, SPRY4, SRPX2, SSTR1, STAP2, STAT1, STAT2, STC1, STING1, SULT1C2, TAP1, TAP2, TBX2, TEKTIP1, TGM2, THEMIS2, TLDC2, TLR1, TLR3, TLR4, TM4SF1,
TMEM140, TMEM200A, TNFAIP2, TNFAIP3, TNFRSF1B, TNFSF10, TNFSF13B, TNFSF15, TNFSF9, TP63, TRANK1, TRIM14, TRIM21, TRIM25, TRIM69, TYMP, UBE2L6, UNC93B1, USP18, USP41P, VANGL2, VCAM1, VEGFC, VXN, XAF1,
ZCCHC2, ZFP36, ZFP36L2, ZNF385C

Gene list: PMC8006316-Table 2.Xlsx-Mock X Zikav DOWN-NSG ID
Study: PMC8006316
